# Trf2 (TATA box binding protein-related factor 2)

Organism: Drosophila melanogaster
Source: GTRD 18.06
Method: at least one ChIP-seq meta-cluster of the factor in the promoter, -1000 to +100 bp from the transcription start site

Bound genes (1412):
Kpc1, ms(3)K81, CG7430, ec, 14-3-3zeta, Pkc53E, asRNA:CR43425, Dfd, CG1910, SecS, Ddx1, LanB2, bib, CG13690, CG11030, l(3)07882, Maf1, asRNA:CR43723, CG1142, twi, Su(Tpl), chic, Sras, Ccm3, lncRNA:CR13130,
CalpA, Nup205, mura, lncRNA:CR33963, POLDIP2, RapGAP1, opa, CG3662, slmo, Snx27, Arglu1, snoRNA:Or-aca5, CG31125, CG2162, Sap130, Apl, Zcchc7, lncRNA:CR44727, CG1703, ScsbetaG, chn, RpL34b, mub, cnc, snoRNA:Me28S-A982a,
CG14710, Nup50, udd, CG11523, mod, mars, foi, mts, CG33095, SpdS, so, Sirt1, mir-9374, Taf4, gpp, snoRNA:Me28S-U3344a, mRpL48, lncRNA:CR34044, FBgn0004364, ckn, CG9674, Pi3K68D, zld, Myo31DF, CG5757,
oys, MED14, Smg6, Cmpk, CG4598, Veneno, RpL14, FBgn0003888, pyr, RpL18A, asRNA:CR44989, Fs(2)Ket, CG15439, Neos, dsd, PolQ, cno, bic, CG2247, mir-iab-4, puc, lncRNA:CR43837, RpS27A, tara, Slbp,
CG10949, CkIIbeta, abs, Sema2a, CG2712, Mgat2, CSN8, CG6700, RpL36, retm, ABCB7, Su(var)205, Tailor, CG30156, CG5953, Prosalpha6, lncRNA:CR45363, CG11109, CG5196, Dscam1, RpL13A, His1:CG33804, Alh, CG10731, Pcif1,
drongo, Slh, Coq4, CG10353, Rcc1, FBgn0265434, hry, Meltrin, snoRNA:Me28S-A2113, l(1)G0320, flfl, ERR, CG44838, eRF3, SP1173, boi, Gclm, Nrg, akirin, vig, PsGEF, CG17660, ZnT63C, Mhcl, LanA,
Ire1, tral, prd, retn, Cpr, jumu, FBgn0267727, asRNA:CR45135, MEP-1, mt:CoIII, chb, Hsc70-5, ppk5, CG34353, CycT, CG32066, Drak, senju, MED26, cpa, Ntf-2, AP-1sigma, CG9281, Mtp, Rpn13,
U4-U6-60K, lncRNA:CR46085, osa, RpL29, CG10405, lncRNA:CR44814, gsb, scramb2, mei-38, Tfb1, Chchd2, Syx1A, stl, alphaTub84D, noc, VhaM9.7-b, TfIIEalpha, PRAS40, Shrm, lncRNA:CR44763, phtf, mid, CG5500, snoRNA:229, CG12576,
CG7655, Tim9a, snoRNA:Or-CD11b, lncRNA:CR45916, Caf1-105, CG1307, CG42238, nonA, MESR3, LRP1, jing, snoRNA:Psi28S-2562, Mical, comm, U2A, snoRNA:Me18S-A469, Zip48C, Klp98A, Nop60B, Grp170, br, RpS23, cana, Nrt, CG11367,
Dyrk2, Doc1, nclb, CG32856, snoRNA:Me28S-G3255a, CG3500, wls, PAN2, CG3226, COX7C, RpS26, cmet, Su(Ste):CR42430, RpS25, Svil, InR, snoRNA:Psi18S-920, rau, SdhC, SmD3, Sin3A, Lasp, Fili, eIF3h, p23,
CG1812, RpL18, RhoGEF2, CG9171, Sk2, Rtnl2, RpL31, Cad87A, lncRNA:CR44593, dia, Cdc7, bnl, lncRNA:CR43302, par-1, CG14610, beta-Man, jar, dock, CG30394, CG10479, GstO1, rib, RpL23A, Set, vsg,
app, Rok, FBgn0082953, RpL27, lncRNA:CR44966, RtGEF, CG11076, wun2, HipHop, ytr, CG16959, CG13926, lncRNA:CR44209, fwd, alph, CG18809, CG34140, Mcm3, fax, jigr1, Lapsyn, PNUTS, MED27, CG45092, trn,
CG5276, lbk, RpL10, snoRNA:Psi18S-1086, CG18766, mt:tRNA:Pro-TGG, sli, CG32276, ttk, dx, CG8642, Dsp1, RpL38, CenG1A, CNBP, mud, Mondo, msl-3, Mms19, CG1943, mfrn, gbb, BBS1, CR33222, Dph4,
Gdi, Prosbeta6, RpL7, CG2921, Serinc, CG33672, snoRNA:Psi28S-1153, mira, CG12581, Sf3b3, snoRNA:2R:9445205, mRpL17, Dyrk3, Vha13, Kdm2, RhoGAP93B, CG6191, smp-30, Lamp1, CG3918, FBgn0264751, ras, NUCB1, mir-4942, Sec16,
CG7744, RpS29, Csp, CrebA, RpS30, robo2, CG5543, Pop2, snoRNA:Me18S-A425, Dhdds, Nup93-1, Atg13, eIF3d1, ast, egr, GlcT, vari, RpL19, RpS10b, dbo, asRNA:CR43889, Hrb98DE, CG6695, CG14073, Antp,
CG15747, Rbf2, Magi, Sgf29, sqd, CG40045, snoRNA:Me18S-C1096, Cad74A, RecQ5, CG44666, CG1265, atos, ed, cold, nsl1, Cul5, snoRNA:U49:66Da, CR18217, Fib, CG14968, nkd, omd, HIPP1, MESK2, snoRNA:Psi28S-2626,
Arpc2, klu, Rcd-1, Unc-115a, CG14450, CG8132, snoRNA:Me28S-A3407a, CG15533, Rpt3, CLIP-190, CG4452, RpS13, CG7148, rt, CG8243, His2Av, Lrch, wb, CG32100, lncRNA:CR45187, snoRNA:Psi28S-2444, Ttd14, RpS5a, GluProRS, RpL26,
bves, SF2, CG3776, px, CG14292, side, CG11362, RpL35A, BORCS6, CG15514, Pp4-19C, osp, Kdm4B, Psi, Vps29, MED15, N, c(3)G, RpL21, CG32486, CkIIalpha, snoRNA:Psi28S-3327a, B52, Shc, CG31510,
Top2, FBgn0058178, HDAC1, l(3)05822, Hph, pcs, Cul4, CG14641, His2A:CG33865, CG6094, eEF1alpha1, CG17002, emb, DCP2, Trf2, Rbp1-like, CycB, snoRNA:Me18S-G1620, Ten-m, CdGAPr, ttm50, CG4806, Orai, Lrt, bol,
CG33116, dup, CG31626, CG12299, Clic, cic, ush, CG1074, Ehbp1, Ptp4E, drpr, Stat92E, ERp60, asRNA:CR45305, Hrb27C, Ttc19, RpL37A, Gen, Lac, CG7943, CG31635, CG17078, Paip2, eIF3a, SdhBL,
sced, Pka-C1, mbc, Rm62, Jupiter, Dora, CG9328, CG33635, Coop, salm, msi, COX8, CG5946, AIMP1, mRpS21, Lint-1, Txl, Boot, Prosbeta1, tea, Pp1alpha-96A, Taf8, CG4820, wnd, Rhau,
CG7656, Asap, RpL10Ab, Pli, CG43759, CG33298, snoRNA:Or-CD11c, beat-IIIc, RpS15Aa, snoRNA:Psi18S-1275, BTBD9, Socs36E, CG1677, FBgn0027885, CG3634, tkv, CG8908, RhoGAP19D, ATPsynbeta, RpL36A, FER, CG11777, snoRNA:Me28S-U2134b, TM9SF2, Ipk2,
hppy, Dlc90F, RpL6, AlaRS, snoRNA:Me28S-G980, CG44153, pum, Dph5, BOD1, rin, Gli, Galphai, sturkopf, arm, CG5445, Delta, CG11791, DnaJ-H, grnd, CCT2, ktub, Tfb4, Dmtn, ppk29, CG4297,
CG7536, 14-3-3epsilon, Herc4, Chro, kcc, CG12929, slim, Dp1, snoRNA:Me18S-C419, CG31516, Ulp1, lncRNA:CR44556, CG43658, CG31637, Nopp140, Clamp, Pez, tsr, pAbp, snoRNA:Or-CD8, RpL9, e(y)3, Calr, Myo10A, msl-1,
Traf4, Dhpr, Pak3, dmpd, Ripalpha, RpL35, mt:ND4L, Vml, mRpS6, SppL, Acn, lncRNA:CR44809, fidipidine, ogre, Ctl2, RpL3, Madm, aux, Top1, tou, ex, ci, eEF2, dre4, Mob4,
TAF1C-like, CG43736, Adk2, snoRNA:SC35-b, SH3PX1, Pect, Mvb12, CG8414, tutl, Sec61alpha, mmy, CG13029, Mrm2, Haspin, Ravus, snoRNA:Me28S-A774a, sncRNA:CR43603, ctp, asRNA:CR45891, lncRNA:CR45168, RasGAP1, lola, CG4360, fy, Dp,
RpLP0, fand, Dap160, CG43102, wun, mir-4949, Mvk, S, p120ctn, Klp3A, Mtch, inv, Adck5, IntS2, nudC, sstn, shot, Hsp70Ba, kmr, whd, Dab, mRpL53, CG33096, Sumo, nAChRbeta3,
geminin, plu, B4, CG34179, kra, eIF3f1, lncRNA:CR45793, CG8003, hang, alt, Sh3beta, Droj2, snoRNA:Psi18S-1295, snoRNA:Psi18S-301, Gp150, Yeti, gus, eIF1A, RN-tre, kek5, RpL13, CG3909, l(2)k10201, lncRNA:CR44068, CG42542,
btd, Prosbeta5, Gsc, CG45218, Mocs2A, TfIIFalpha, RpS24, Nup35, spi, sdk, snoRNA:Me28S-U2134a, CG41099, CG32161, snoRNA:U14:30Ea, mbl, NAT1, SREBP, Pep, bou, MCTS1, Pitslre, Tsp96F, CG1024, CG9406, CG45263,
Stip1, Grip84, Eip63E, CG4619, GlyRS, cg, ATP6AP2, U2af38, EndoA, csul, Nurf-38, Hacl, MED19, snoRNA:Me28S-A1322, Klp67A, vls, snoRNA:Psi28S-3308, Sptz, chk, Pop4, CG7326, ph-d, FBgn0028974, His3.3B, CG31141,
unc-4, Incenp, Atg18a, Sur-8, Uhg1, Ndf, CG1360, Rpn2, Prp3, Hmx, Wdr62, Rap2l, und, enc, drn, CG13334, smash, Spec2, numb, CG3862, oaf, CG42788, asRNA:CR44390, snoRNA:U49:66Db, CG8034,
pnt, sncRNA:430t, x16, Rrp45, sti, Cdep, hyd, RpL28, Ran, Rpp20, Daxx, ocm, Ssb-c31a, CycB3, Alg1, Ssl1, Sirt2, CG10576, Eb1, wda, drl, ena, RhoGAP15B, snoRNA:Me28S-G3253, tmod,
Zdhhc8, RpLP2, Anp, CG17625, Rb97D, dom, Map205, CG9875, CG2852, Gug, CG10283, tna, Tango6, atl, eIF3l, Rab18, snoRNA:Me18S-C1831, Nak, Vha100-2, CG33932, FBgn0263755, Clbn, Npc1a, lncRNA:CR44762, Sym,
TfIIA-S, Nup154, Acadvl, Polr2F, Cks30A, eIF4A, CG4927, Nost, GlcAT-S, Hr39, Gyc76C, Fsn, CG3702, koi, Rab27, Zn72D, Ccdc85, CG44422, CG2182, frj, FBgn0035416, RpL37-1, CG11125, snf, Fem-1,
car, tai, CG7564, Spp, Sec22, Dic1, MESR4, asRNA:CR45909, sei, Plp, Act5C, Ubr1, link, CG2218, Dd, CG16972, CG12935, S6KL, Mpcp2, mRpS17, snoRNA:U14:30Eb, cnn, Axn, Dref, Dph1,
CG17486, snoRNA:Or-aca2, lncRNA:CR44206, bwa, Tom7, CG13531, RpL7A, NSD, RpS14a, CG1513, CG14036, peng, SF1, Su(var)2-10, sle, FBgn0026370, RpS27, CG31211, VhaPPA1-1, kel, COX6B, CG14937, RpL11, kermit, sta,
snoRNA:M, uzip, Roc1a, l(3)04053, CG5885, CG8531, pyd, dnk, asRNA:CR45133, ey, bdg, simj, Non1, asRNA:CR43957, RpS3, CG3038, Diap1, bin3, lin-28, Akap200, CG12744, Tim23, cindr, Tmep, RpL24,
ninaG, l(2)dtl, side-V, RpL4, CG1486, spo, Rpn1, CG15141, RpS16, CG7970, SelG, Mybbp1A, imd, tinc, Nelf-E, CG33230, Fim, slmb, Tm1, Dr, Cirl, Ccdc114, ATPsynC, Tudor-SN, Rich,
FBgn0053199, msl-2, HmgD, RpS11, CG15628, RpL5, CG5098, Rho1, CG44774, ball, CG5793, pasi1, Zasp52, betaTub56D, klar, scaRNA:MeU5-C46, pad, rho, lost, CG9776, CG2201, CG9921, Amph, wde, Tusp,
CG5346, Keap1, His1:CG33807, CG7369, polo, RpL39, Bacc, Cpsf6, Dcp-1, nemy, Sema5c, asRNA:CR44962, upd1, Capr, Ssrp, Rph, snoRNA:Me28S-A1666a, Br140, RpS8, RpS4, CG42553, CG17127, wg, mam, DIP-theta,
vimar, snoRNA:Me28S-G3081a, nop5, CG3104, Rtnl1, FBgn0037645, Vps39, fog, Rpn11, Ip259, Chpf, smo, mtgo, Rae1, RpL27A, CG11122, Pisd, kud, corto, lncRNA:roX1, tup, krz, larp, asRNA:CR44053, pkaap,
RpL22, msn, alphaTub84B, sas, CG17271, jvl, Nap1, CG6788, dgo, CG12511, Atg8a, stx, poe, SC35, east, CG42637, FBgn0037010, otk2, mew, blot, Elp6, CycA, RpL24-like, CG6153, alpha-Man-IIb,
Vha16-5, MTF-1, Su(var)3-7, gish, Cyt-b5, His-Psi:CR31614, ems, FBgn0260441, UQCR-C2, CG13784, eff, rux, Srp54k, CG33155, snoRNA:Me18S-A1576, ptc, FBgn0261014, Syx18, CG3655, lncRNA:CR42549, CG42336, Nup58, PCNA, CG11699, CG7130,
CG31808, CG1806, His4:CG33907, CadN, Iswi, Zw10, eEF5, pths, SamDC, CtsL1, promL, RnpS1, frc, Adf1, Rrp42, lncRNA:CR45962, scra, Usp16-45, Mocs2B, CG10466, vri, CG10336, CCT4, mnb, RpS9,
pnut, CG13001, CycG, esc, CG14757, pre-lola-G, Vsx2, lncRNA:CR43907, inc, Polr2J, CG30015, CG7791, PAN3, CG6928, ry, trh, snoRNA:Me28S-A774b, Oda, CG2656, CG33169, RpS20, phyl, dally, ASPP, TTLL5,
nrm, nmo, Su(var)2-HP2, His-Psi:CR33805, Doc3, Frl, RhoGAP71E, z, CG4294, Mkp, kuk, CG13398, Arts, rdx, beta-Spec, CG10011, cora, G9a, mei-W68, msb1l, D, NaCP60E, Dpit47, CG33228, Tis11,
rump, AGO1, CG3337, Cdk7, CG11597, sigmar, mt:tRNA:Ser-TGA, vig2, Gnptab, dap, RpL23, Vta1, Btk, RpS15, Sec61beta, Gp93, porin, Uhg4, babo, CG4042, kis, nvy, TP53INP, RpS6, Six4,
CG6724, Megf8, ArfGAP3, CG33170, scf, CG7156, Nup37, lncRNA:CR30055, Tl, RpLP1, Usp15-31, CG13894, snoRNA:Psi28S-1175a, CG4768, spir, Taf11, RpS3A, CG11414, spd-2, lncRNA:CR42651, spoon, hh, RpS28b, Rack1, HmgZ,
Mkrn1, CG13484, ctrip, CG5004, baz, lncRNA:CR44842, sol, Tmhs, CG7963, twr, comm2, Rbfox1, Cadps, CG6693, Ak2, RpL41, snoRNA:Me28S-G2173, snoRNA:Psi28S-2949, mir-308, HnRNP-K, Bicra, Ufl1, RpL8, RpL12, feo,
Ada3, sty, CG8788, RpS21, dlp, Flacc, Gbs-70E, sktl, brat, CG45088, CG10026, spen, Pits, La, baf, BCAS2, eIF1, mRpS16, MFS17, rdgBbeta, CG32176, Wdr33, BCL7-like, SsRbeta, yem,
CG6833, sick, snoRNA:Or-CD11a, CycE, ifc, Mbs, gogo, CG32452, RpL32, Spt, pico, asRNA:CR45929, nej, Noa36, sp3, CG42663, snoRNA:2R:9445410, His1:CG33801, Nubp2, sgl, bys, CG15601, Rip11, bigmax, Ppa,
Pex11c, CG18259, mib1, lbe, Fas1, unc-5, RpL30, Atg1, siz, His3.3A, Ip6k, Aprt, CG44286, Atg6, cactin, asp, hts, AnxB11, CG14478, milt, Cp110, Ref1, FBgn0285962, Oatp30B, Hmu,
kuz, eIF6, CG17490, ago, CG2059, bi, CG3085, FBgn0263740, pan, Hyls1, Cip4, CG33217, CG42327, aus, Pof, Arf1, IPIP, Kat60, HGTX, Trim9, eEF1beta, pbl, ND-MLRQ, fs(2)ltoPP43, hth,
RpL15, CG8281, CG14441, drk, Atat, RpS19a, Bka, FBgn0015393, seq, RpS17, plx, Nacalpha, Lk6, CG13454, trbl, kdn, RpS7, Ero1L, CG6966, VhaAC45, Tctp, CG17574, CG43163, ubl, CG14440,
NKAIN, sprt, ND-PDSW, Inx2, RpL40, CG43954, Gyf, Uhg2, Prosap, Smu1, Rab2, elm, sba, snoRNA:Psi28S-2648, aPKC, Src64B, fzr, smal, CG6983, CG31041, FBgn0033356, Nrx-IV, CG17681, Pdk1, Nelf-A,
shg, Drat, raskol, CG7879, Sap-r, ND-B17, RpS18, Polr2A, Hrb87F, RpS2, chif, Rab23, crp, CG9849, CG17724, CG1824, CG3902, Gp210, MYPT-75D, SNF4Agamma, Lpin, Atet, toy, Fas2, Nup98-96,
Notum, CG42340, Inx3, prod, net, CG4455, Rgl, mod(mdg4), Nagk, dan, nero, SPoCk
